microRNA: gga-miR-7447-3p
Species: Gallus gallus
Database: miRDB v6.0
Method: targets predicted by MirTarget, scored from 50 to 100; a score above 80 is most likely real

Predicted targets, score 80 to 90 (39):
ADAMTS20, CHD1, COMP, CPEB4, DCUN1D1, DENND10, DENND6A, DNAJC6, EFCAB11, ENTPD3, EPB41L1, ERO1B, FAM155A, FIGN, GRK3, IFFO2, IFT22, IGSF10, KBTBD8, KIAA1671, KLHL18, KLHL21, LDB2, NDEL1, NEK7,
NMT1, NOC4L, NRIP2, P4HA1, PBX3, PNLDC1, PPP1R3A, PRKG1, RASL10B, SBNO1, SERINC5, SLC6A20, SYT1, TRIAP1

Predicted targets, score 90 to 100 (11):
- RFX7 (regulatory factor X7)
- CAB39L (calcium binding protein 39 like)
- PTDSS2 (phosphatidylserine synthase 2)
- PPM1L (protein phosphatase, Mg2+/Mn2+ dependent 1L)
- EDIL3 (EGF like repeats and discoidin domains 3)
- LCOR (ligand dependent nuclear receptor corepressor)
- ASAP1 (ArfGAP with SH3 domain, ankyrin repeat and PH domain 1)
- MAD2L2 (mitotic arrest deficient 2 like 2)
- RBPJ (recombination signal binding protein for immunoglobulin kappa J region)
- TSHZ3 (teashirt zinc finger homeobox 3)
- SRPK1 (SRSF protein kinase 1)

Transcript models since retired from RefSeq, score 80 or more (21):
- XM_415936
- XM_004935651
- XM_015278895
- XM_015281775
- XM_015283135
- XM_004941383
- XM_015298896
- XM_015278728
- XM_414420
- XM_015275640
- XM_015283134
- XM_015275651
- XM_015278844
- XM_424827
- XM_015278775
- XM_015278653
- XM_015278687
- XM_015278708
- XM_015281573
- XM_417326
- XM_004939433
